# negative regulation of cellular senescence (GO:2000773)

Organism: Mus musculus
Source: miEAA, GO Annotations indirect mature

microRNAs (89):
mmu-miR-149-5p, mmu-miR-15a-5p, mmu-miR-217-5p, mmu-miR-26b-5p, mmu-miR-21a-5p, mmu-miR-205-5p, mmu-miR-9-5p, mmu-miR-146a-5p, mmu-miR-7b-5p, mmu-miR-204-5p, mmu-miR-499-5p, mmu-miR-223-3p, mmu-miR-465b-5p, mmu-miR-369-3p, mmu-miR-465a-5p, mmu-miR-687, mmu-miR-686, mmu-miR-3084-3p, mmu-miR-301a-3p, mmu-miR-324-3p, mmu-miR-3087-3p, mmu-miR-335-3p, mmu-miR-466l-3p, mmu-let-7a-5p, mmu-miR-466f-5p,
mmu-miR-33-5p, mmu-miR-344e-3p, mmu-miR-466q, mmu-miR-451a, mmu-miR-127-3p, mmu-miR-19a-3p, mmu-miR-362-5p, mmu-miR-340-5p, mmu-miR-23a-5p, mmu-miR-696, mmu-miR-203-3p, mmu-miR-495-3p, mmu-miR-107-3p, mmu-miR-216a-5p, mmu-miR-152-3p, mmu-miR-466h-5p, mmu-miR-3473a, mmu-miR-466m-5p, mmu-miR-29b-3p, mmu-miR-1896, mmu-miR-199a-5p, mmu-miR-1192, mmu-miR-195a-5p, mmu-miR-18a-5p, mmu-miR-344d-3p,
mmu-miR-365-3p, mmu-miR-124-3p, mmu-miR-24-3p, mmu-miR-669m-5p, mmu-miR-146b-5p, mmu-miR-465c-5p, mmu-miR-3085-3p, mmu-miR-3470b, mmu-miR-494-3p, mmu-miR-22-3p, mmu-miR-1948-3p, mmu-miR-144-3p, mmu-miR-20a-5p, mmu-miR-374b-5p, mmu-miR-200a-3p, mmu-miR-148a-3p, mmu-miR-34b-5p, mmu-miR-129-5p, mmu-miR-29c-3p, mmu-miR-26a-5p, mmu-miR-466j, mmu-miR-712-5p, mmu-miR-98-5p, mmu-miR-694, mmu-miR-17-5p,
mmu-miR-486a-5p, mmu-miR-34c-5p, mmu-miR-138-5p, mmu-miR-1191a, mmu-miR-30e-5p, mmu-miR-410-3p, mmu-miR-92a-3p, mmu-miR-3061-3p, mmu-miR-214-3p, mmu-miR-3064-5p, mmu-miR-34a-5p, mmu-miR-196a-5p, mmu-miR-568, mmu-miR-19b-3p
